TE1 OESOPHAGUS TenPx08
Homo sapiens, Enrichr library CCLE Proteomics 2020

Set type: proteins with high abundance in a cell line or tissue by mass spectrometry
Resource: https://portals.broadinstitute.org/ccle

Genes (203):
ABCA5, ABCB5, ACTL8, ADAMTSL4, ADIPOR2, ADM, ADRA2A, AFG3L2, ANKRD13D, ANKRD2, ANLN, ANOS1, ANXA8, AP4B1, ARHGAP42, ARL13B, ASXL1, ATP10D, B3GALNT2, BCL7B, BTBD1, C10orf71, C1orf210, C1QTNF6, CACNB3,
CAPN13, CDC7, CFAP410, CLIP4, CLP1, CLPB, CMTM7, CNOT6L, COX15, CPA4, CRAMP1, CRTAC1, CYLD, DCUN1D5, DCX, DDX1, DDX50, DGCR2, DGCR8, DIAPH3, DMKN, DNAJB12, DNAJB6, DOLPP1, DPEP3,
DPP10, E2F6, ECSCR, EDEM2, EFHB, ELAPOR2, ELOVL7, ENPP5, EOMES, EPPK1, ESS2, EZHIP, F7, FAM185A, FAM50A, FER1L4, FGD3, FIRRM, FPGS, FRMPD1, GFM1, GGNBP2, GIMAP1, GPATCH1, GRIA1,
GRK5, HACL1, HSDL2, HSPB6, IFT172, IFT20, IGDCC4, ITGA2, JPH2, KCNB1, KCTD5, KIF18A, KLHL20, KLHL27, KLHL7, KLK5, L1TD1, LIPH, LRR1, LRRIQ1, LUZP1, LY6K, MBIP, MED1, MED15,
MELK, MIEF2, MIER1, MIPOL1, MLLT1, MOSPD3, MPZ, MYH8, NABP1, NCOR2, NEK1, NFKBIL1, NKX2-5, NLRP1, NOX5, NTN1, NVL, OFD1, OGDHL, OXNAD1, PAMR1, PAPLN, PCSK6, PDE8B, PIEZO2,
PKN3, PLIN4, PMEPA1, POLD3, PPIL2, PTPRN2, PUM2, RAB3B, RAB5IF, RAD18, RBBP8, RBBP8NL, RBKS, RBM18, SACK1F, SALL4, SCARF1, SDF2L1, SEMA4G, SGO1, SHANK3, SKP2, SLC1A6, SLC25A1, SLC25A35,
SLC29A3, SLC39A1, SLC46A1, SLC4A1AP, SLC4A8, SLC6A11, SLIRP, SNAI2, SNAP29, SNPH, SPDL1, SPECC1, SPECC1L, SPIN4, SSH2, SUMF1, SUPT6H, SUSD2, SYS1, TADA3, TANGO6, TCL1A, TDRD3, TIE1, TMEM101,
TMEM260, TMEM35A, TMEM40, TNFSF9, TOPAZ1, TOR2A, TRIM39, TRIM63, TRMT61B, TRNT1, TRPM2, TTC12, TUBA4A, TUBGCP5, TWSG1, TXNDC11, UBE2A, UBL4A, UGT3A2, URGCP, USP1, VAPA, VSIR, YTHDF1, ZDHHC24,
ZGPAT, ZNF423, ZNF710
